Organism: Bos taurus
Source: Gene Ontology annotations
Aspect: biological process
Evidence codes: IBA biological aspect of ancestor

Genes annotated directly (1):
- MCEE (methylmalonyl-CoA epimerase): involved in, IBA

GO term: L-methylmalonyl-CoA metabolic process
The chemical reactions and pathways involving L-methylmalonyl-CoA, the L-enantiomer of 2-carboxypropanoyl-CoA. S-methylmalonyl-CoA is an intermediate in the beta oxidation of odd-numbered fatty acids in animals.
Identifier: GO:0046491
Synonyms: L-methylmalonyl-CoA metabolism
Parent terms: is a acyl-CoA metabolic process
